Organism: Mus musculus
Source: Mouse Genome Informatics, Mammalian Phenotype annotations of single-gene genotypes

Genes whose perturbation gives this phenotype (2):
- Nkx2-1 (NK2 homeobox 1): Nkx2-1<tm1Shk>/Nkx2-1<tm1Shk> PMID:10208743
- Angpt2 (angiopoietin 2): Angpt2<tm1Gdy>/Angpt2<tm1Gdy> PMID:12361603

Phenotype: abnormal pleural cavity morphology
any structural anomaly of the potential space between the two pleurae (visceral and parietal) of the lungs; the pleural cavity, with its associated pleurae, aids optimal functioning of the lungs during breathing; it normally contains a thin film of serous fluid which lubricates the opposed pleural membranes so that they can glide smoothly against one another during ventilation
Identifier: MP:0012684
Synonyms: abnormal intrapleural space morphology; abnormal pleural space morphology
Parent terms: is a abnormal respiratory system morphology
